TG(20:2n6/20:3n6/20:4(8Z,11Z,14Z,17Z))
Homo sapiens, Harmonizome dataset HMDB Metabolites of Enzymes

Link: http://www.hmdb.ca/metabolites/HMDB53506
Set type: metabolite
Association: protein-metabolite associations by manual literature curation
Measurement: association by literature curation

Genes (34):
APOA1, APOA4, APOA5, APOB, APOC3, APOE, CD36, CEL, CES1, CETP, CPT1A, CPT1B, CPT2, DGAT1, DGAT2, LIPA, LIPC, LIPE, LIPF, LIPG, LPL, MGLL, MOGAT1, MOGAT2, MOGAT3,
MTTP, P4HB, PLB1, PNLIP, PNLIPRP1, PNLIPRP2, PNPLA3, PNPLA4, SLC27A1
